# CIITA (class II major histocompatibility complex transactivator)

Organism: Homo sapiens
Source: GTRD 20.06
Method: at least one ChIP-seq meta-cluster of the factor in the promoter, -1000 to +100 bp from the transcription start site

Bound genes (1310):
RAF1, AC025442.1, CTU1, EML6, COMMD7, MRPS15, RACK1, BAD, GUSB, ARHGEF40, OXSR1, PRKCSH, OSR2, KCNF1, AURKA, NFE2L1, C12orf57, TIMM10, INO80C, HNRNPC, EIF3B, AC125494.1, RPS11, KCTD5, CUX1,
USP1, GFER, KRR1, NOM1, HLA-A, RPL7L1, TOR2A, DNAJC1, SARAF, CDC45, HNRNPUL2-BSCL2, GRWD1, LINC00877, DUSP12, HNRNPM, DOHH, TRMT13, ENSG00000188185, AC026471.1, ENSG00000259003, NECAP1, CCND3, ZFAT, LRBA, ZBTB11,
AKAP10, PFDN4, ERAL1, ENSG00000257135, TULP3, NR1H3, MUTYH, TANGO6, C11orf68, CAT, EIF4G3, METTL4, AC009309.1, ECE2, ADK, AL355001.2, SEPTIN7, CCDC34, TSSK6, IPPK, ARAP1, CAMKMT, RAB40C, MFSD11, TTLL11,
CBX3, HSD17B12, CIC, PATL2, XXYLT1, GTF2A1, TBL3, SCAF8, AC106028.2, PDXP, PRKCZ, EXOSC5, DHX29, SLC68A1, INO80B-WBP1, GOT1, B9D2, LOC101927344, LINC00665, BCL2L13, ATRAID, AP000936.1, SBNO1, CYP46A1, SLC25A12,
CASD1, RBM39, STK10, GNAI2, AAMDC, NFKBIB, METAP1D, SCRIB, HLA-DQB1, MED13, AP000347.2, MFF-DT, NFYC, MICU2, LRRC41, MT-RNR1, MRPL21, WWOX, ZC3H4, TSPYL1, KCTD10, PISD, ACP2, UBE3B, SIK3,
AP3D1, LMTK2, PEX14, ATP8B1-AS1, B3GALT6, OSBPL11, ENSG00000263212, RNF114, POLR1C, ACTB, COX14, GLOD4, SERBP1, ATE1, DDX17, TBC1D2, PMPCA, RPF2, SNX1, RILPL2, BLOC1S3, RPTOR, AC243585.2, TFCP2, LOC101927377,
DENND4A, METTL25, GPR137, APTX, RCC1L, BTN3A2, KCTD2, RAB7A, AC010271.2, MRPS18B, FAM86JP, ENSG00000267140, KANSL2, LOC101928053, DAD1, KTI12, PDF, ENSG00000259164, NOP53, SFPQ, NUP62CL, TAB3, SLC25A44, NCBP3, GATB,
NDUFS3, ATG4D, TYK2, FAM193B, KMT2E, RACGAP1, KNTC1, PPP3R1, PPP1R3F, TMEM243, RNVU1-27, DNAI3, LRRC14, MRM3, PTRH1, LPXN, LRRC8A, FBXL18, PDHB, ZFC3H1, TMX4, PRANCR, ENSG00000247199, XKR6, PJA2,
CKAP2-DT, PHF8, PPP2R1B, AC022098.4, PNRC1, ING4, SLC2A1, TIMM44, CABIN1, ENSG00000255234, DNAAF5, EIF2B5, ADNP, ATG4B, EMG1, TECPR2, MRPS30-DT, BOP1, ENSG00000224157, SRSF7, PPP1R12B, LSR, PPP1CC, CTNNB1, AC078846.1,
RCE1, NUBPL, SDCBP2-AS1, MRPL44, IPO8, VPS26BP1, KDM6B, BRPF3, BAX, CRADD, DLG4, AC074032.1, MTREX, RAD1, USE1, RPL35A, EPM2AIP1, NUDT3, ENSG00000228293, CENPU, SRSF5, EPC1-AS1, CCDC117, MEMO1, PCGF2,
RFX5, IL20RB, ATF1, ARMC5, GALNT16, BTN2A1, TAB1, RAD23A, BBIP1, ALG3, GLI1, ENSG00000228201, PRR14, PSMA5, PEX16, HSPA14, TRIM69, TMEM217, AC002310.2, INO80B, PSKH1, LSP1, MAP2K5, CRELD2, OR2I1,
MLH1, ENSG00000248347, SZRD1, NDRG3, TNFAIP8, DGKA, AC015849.2, LARS2, SHLD1, FAM222B, PER1, PPP4R3A, PTMA, NEK10, TUBA1A, UBE2D3, ASF1B, TOE1, MAP7D3, CDK5RAP2, CAMLG, GUSBP11, PTCD2, ALG1, ATF6B,
LSM7, TXNL4B, UFC1, UBE2N, CBX6, EIF3E, SNORD45C, CXXC1, COX10-DT, PTAR1, ENSG00000279865, ATP6V0C, RBM42, CENPL, ARRDC3, PLA2G6, UBA52, GALNS, TAP1, ARMC1, ENSG00000279879, YWHAZ, OTUD5, LONP1, LMF1,
ZNF41, ENSG00000272853, GOT1-DT, CEBPB, HIPK1-AS1, BTN2A3P, GLA, AHNAK, ENSG00000256646, TOP2B, TOM1L2, AC090826.2, FAM107B, ENSG00000253669, VPS26C, TMEM101, CD74, FBXO16, RNF187, RAB6A, SLC9A1, CCDC13, SNX8, DYNC2I2, NAGPA,
ZFYVE26, MCL1, PRSS2, PABPN1, CHTOP, VCPKMT, AC009403.2, BDNF-AS, SLC2A1-DT, RBM28, DYNC1LI2-DT, NUP188, IMP4, DPAGT1, VMA22, GFI1B, GOLPH3L, ENSG00000245552, NABP1, TPP1, MIR3667HG, ST3GAL3, CSTF1, CCNG2, TTC31,
STAG2, ZNF764, TRUB2, HDAC4, SRP68, TAF15, ENSG00000257800, KAT6A, KAT6B, SIRT2, UQCRH, COMMD9, NR3C1, TMEM231, ENSG00000283189, MCCC1, AEBP2, MAP4K1, ZC3H11A, KANSL3, DIAPH1-AS1, ENSG00000261067, AGA, SNORD95, ENSG00000279048,
SLC25A46, HLA-DRA, TM9SF4, ZNF429, TAF8, MRPL38, RBM15-AS1, ENSG00000206828, NDUFA9, MAPRE2, CDKN2D, NDUFA3, AC016257.1, PIK3IP1, ARHGEF1, IKZF5, RABGGTB, POLD2, ATP5PD, PRDM10, DDX39B-AS1, ENSG00000272459, ENSG00000237054, KPTN, MANBAL,
LIN7C, MRPL1, TBC1D17, PIGU, ENSG00000203804, TAF3, TMEM79, ENSG00000248993, FAM111A-DT, LYRM4, SLC39A7, FSIP1, CDK19, GIT2, ARMC8, MPC2, SEC23IP, CELF1, WSB1, GART, NICN1, CEP43, NCK1-DT, RRM1, LRRC51,
COQ5, RPN1, BROX, KNSTRN, FAM204A, MT-TL1, NLRP11, IGHMBP2, CSNK2A1, RBM33-DT, NELFA, HLA-DQA1, AC013394.1, VCP, SYT7, DEDD, ADPRS, IDH3B, LINC02614, KHDC4, ZNF688, YWHAQ, DDX41, DOT1L, CUTA,
ELOB, PLGRKT, SNRPA, CLN3, ING3, EML2, ENSG00000239523, ZC3HC1, TMEM11, CFAP251, RPL12, ARHGEF37, THAP4, ZNF175, MSANTD2, HLA-DMB, SNRPF-DT, HACD2, ENSG00000196295, TYW5, FTH1, WDR48, NOXO1, ISCU, DAAM1,
KCNQ1OT1, BTN3A1, AC022154.1, NDUFAF8, NFIA, YARS2, FHIT, PYM1, RCL1, SLC61A1, MSGN1, BTN3A3, MCMBP, PPP1R10, NCOR1, MIRLET7I, AC025287.2, ATXN7L2, UBE2G1, ENSG00000279988, RIPOR1, PTRHD1, CARD8, ZNF273, HNRNPUL2,
ENSG00000253817, RBM25, KNL1, MKLN1, CYC1, IQCH-AS1, QTRT1, KLLN, SESN3, MED28-DT, EIF4H, GATAD2A, TMEM11-DT, XRRA1, WIPF2, MFSD6, IST1, NRSN2-AS1, SMPD4, SULT2B1, MYDGF, SLC17A5, DUSP28, MTHFD2, LSM5,
ZFX-AS1, DOCK4, HEXIM2, DSE, OTOA, TEPSIN, ECH1, MKLN1-AS, C7orf25, HLA-DRB1, ENSG00000246560, IK, TAF4, PM20D2, FBXO38, TARDBP, ZBED6, SPHK2, DEPTOR, CDK4, SNX13, UBIAD1, SCFD1, CCDC43, CHD2,
POGLUT1, PHLDA1, MKNK2, SETDB2, UTY, RCAN1, ACTR3B, ZNF484, ENSG00000226864, DIDO1, GRIK5, KIF15, UBE2L3, IP6K2, ENTR1, ECI1, AP1G1, APTR, LINC01089, SLC71A1, DDX5, MTMR12, HAUS5-DT, PKM, GPATCH4,
GSK3B-DT, SAMM50, MRPL3, GOLGB1, NDUFB5, SEPTIN7P2, ACTR8, BTBD6, PDE6D, MRPS35, DMAP1, PUF60, HLA-DPA1, SELENOS, OSCAR, PLPBP, RAB4B, CCDC191, NAA35, TTC16, NDUFA2, ENSG00000171570, CUEDC2, PDE4B, ENSG00000236200,
XRCC1, ENSG00000240050, LEMD2, PPT1, CRAT, PNRC2, ZBTB17, TSPYL2, HLA-B, LEMD3, CCDC167, SPNS1, TXNRD2, HMGB1, PPCDC, WBP1, MRPL20, COPS7B, KAT7, PRMT5, SLIRP, PLCXD2, HLA-DMA, EEF1A1, RBM15,
REXO1, POLR3D, C17orf75, ENSG00000277602, DOLK, MAIP1, TXNDC15, ANKRD13A, RBM23, SMTN, B2M, BSCL2, MSH2, FOXN3, BRF1, CCDC90B, PARVG, METTL3, MKKS, SBNO1-AS1, TP53, CIAPIN1, CATSPERG, AL137802.2, SON,
DYRK1B, COG1, COQ4, TRIM14, MBOAT7, SHOC2, ZNF615, RSPH1, TVP23B, RAB11A, AFF1, ENSG00000257155, ENSG00000272721, FHL1P1, MRPS27, NCK1, CPNE1, MED28, PREPL, ZNF672, CEP120, WRAP53, AL353708.1, NUDCD3, AC004771.4,
MXD4, GPATCH3, TRIM26, GRPEL1, AP2B1, AL691403.2, MOB3A, DNLZ, MLEC, OXA1L-DT, MR1, MAP9, TRA2B, COQ9, LINC02139, SH3BP5L, MRPL46, ZNF793, SEPTIN7-DT, ENSG00000268061, LIMD1, PCNX1, PAGR1, ODC1, MORF4L1,
PIK3R3, WDR90, RPS2P1, DNAJC30, TMEM131, PSMC3, MT-CYB, CCDC142, DMWD, TJP3, USP24, SPRYD3, SEC24C, CAB39L, ZNF487, ODAD3, SASS6, SLC5A6, HDAC4-AS1, TM2D3, ENSG00000272663, MT-ND1, ALG8, CWC22, MT-ND6,
EVI5L, ATF7IP, RNU12, MTF2, ZNF649, DHX38, KEAP1, TAOK2, FARS2, ZFP91, DERL3, TOR1B, FARSA, TRAPPC6A, RAB22A, FEM1A, POLDIP3, RPRD2, ENSG00000255073, TTC9C, MT-TQ, ALKBH1, YIPF3, SENP2, REV3L,
TSC22D1, SYBU, PSMC5, ZNF821, MORC3, MED4, GTF2A1-AS1, GARS1, KBTBD4, TMEM30A-DT, B9D1, H3-3B, ECSIT, HLA-DOB, SRRM3, ENSG00000246982, PRDM10-DT, UFD1, ENSG00000232412, KIAA1143, DIRC3, DARS2, AC138028.3, SLMAP, VAC14,
AF111167.1, EGR1, WASHC4, MT-TI, TSPAN10, GANAB, UBC, RAB40B, WDR82, ENSG00000250666, DNAJB1, MIR22HG, CCDC59, CPLANE2, ENSG00000279901, ENSG00000259784, SLC43A2, RSF1, KDM4A, ENSG00000273269, STAM, ZNF747, LOC124902453, TMA16, MRPS11,
HIPK1, ATP5MF-PTCD1, ENSG00000280426, MIR3124, UBB, ITPA, ENSG00000263934, LTBP4, GBF1, RSBN1L, MPDU1-AS1, TTC8, YPEL2, LRRC59, LOC101928893, TCERG1, CACYBP, SERTAD1, DNAJC11, GTPBP1, QRSL1, AAGAB, TMEM39A, RRP15, EXOSC2,
STOML2, SNX12, NUMA1, KAT5, CEP164, ATRX, ENSG00000261832, ZNF81, PLK4, AC004825.2, MPDU1, AP4S1, EIF3K, NASP, NDC80, C2orf92, DNAAF6, CNOT1, TRUB1, ERH, ACTR1B, VPS35L, CENPO, SDHD, GDI1,
ZNF185, KIAA0319L, MT-TW, EPS15, MIRLET7IHG, RUVBL1, MRPL47, ENTPD1-AS1, SUV39H2, RNA5SP283, PPP6R1, ENSG00000257839, PCIF1, CDNF, RLF, TM2D1, EIF5, TCP11L1, PTPA, NXPH4, HCP5, ILF3, KMT5B, ZNF747-DT, LINC02453,
GET3, ZBTB40, LINC01993, HLA-C, KYAT1, SNORD84, CEP95, DDIT4, TBC1D22B, ZNF507, ENSG00000272888, TIMM22, MARK3, CYB561A3, ENSG00000166272, PRKCZ-DT, DGLUCY, MSANTD2-AS1, IMMT, TYW2, MZT2B, COMMD10, PRMT5-DT, TOR1A, SUPT7L,
RBM5, USP31, PICALM, SIRT1, MXD1, HCFC1, UQCC2, SLC4A1AP, HLA-DPB1, Z93241.1, SRRT, PTPRCAP, MOSPD3, CSTF2T, CKS2, CLIC4, NUP42, BCKDHA, PLOD3, ZNF585B, AL590714.1, DHX9, TRAF3IP2-AS1, BRIX1, AMD1,
SFSWAP, CARS2, DAXX, ZNF143, CDKAL1, SYNRG, CCDC174, CIPC, KCTD21-AS1, NDUFS7, CNOT2, NGDN, SOX12, CTB-30L5.1, HLA-F, ENSG00000258674, LRCH3, COX20, TRAPPC2L, TAX1BP3, AC068205.2, ENSG00000275198, HOOK2, THADA, TTLL3,
TOMM40L, ADGRL1-AS1, YWHAE, ALG12, CATSPERD, C2CD2L, CLK1, PSMD3, ETAA1, INO80, CLK3, TSR3, QSOX2, USF1, USP21, WDR18, PRPSAP1, HNRNPUL1, ZNF574, SPAG7, DMAC2, SLX4IP, DOLPP1, HMGCL, ZNF613,
RNF169, DCP2, ZC3H6, COPS4, ENSG00000245958, TMEM94, HLA-DOA, VPS50, RPS6KA5, SPPL2B, MT-CO1, SRSF1, ZMYM5, ENSG00000205794, GTF3C6, ACTMAP, TP53INP1, PTPN4, ZNF295-AS1, ENSG00000196741, KDM5C, SUGP1, NCOA5, MAP3K7, PHGDH,
SENP6, TMEM187, NDUFS2, DNAJC7, MEF2C, SLTM, ZPBP, MIR320A, PKN2-AS1, ENSG00000271853, ZNF830, DMTF1-AS1, SMG5, ZNF207, CALM2, SLBP, GNPTG, EIF2D, MFF, PSMD8, N4BP1, HLA-L, DRAP1, STRIP1, TZMP1,
KLHL28, HNRNPH2, SRCAP, FSD2, COMT, ATP2B4, ZBED5-AS1, RXRB, RAP2A, ENSG00000224467, GTF2IP12, BLTP3B-DT, MCM5, AC005523.1, PPP2R5D, PHB2, BAZ1A-AS1, FLVCR1-DT, EPC1, ZNF556, AC022726.1, FBXO28, PCBP1-AS1, ZNHIT1, DIP2A,
SNRPF, HSF1, MAP2K5-DT, MINDY1, CCDC124, NDUFA13, ZMAT2, PRUNE1, IFT57, MAP3K14, HLA-E, RMI1, FABP5P3, AKAP13, SLC39A9, TMEM138, DRC3, HLA-DPB2, H2AC6, ZNF584, TMED10, ENSG00000228274, TCAIM, TIMM50, FASTK,
ZNF490, ENSG00000283208, SDF4, RBM15B, SMARCD2, RHOF, BUD23, ATG14, PDCD4, TMEM232, LSG1, ENSG00000256377, DYNC1LI2, ZNF70, PSMB9, ZNF793-AS1, PPP1R21, MT-TF, SPCS2, MRPL52, NUP35, MIB2, ENSG00000267360, SEC62, MAU2,
FLVCR1, C1orf174, ENSG00000196301, SAE1, GSK3B, SMIM30, IQCH, MED25, TPGS1, SRSF3, TOMM22, TSEN34, PTBP1, CNPY4, Z94721.1, CSNK1A1, CEP350, NCDN, TSPYL4, MRPS30, ABL2, GADD45GIP1, UTP20, ENSG00000237021, PSMB8,
PSMB7, RNU7-27P, BTN2A2, ENSG00000255292, C15orf61, ZNF689, REC8, PNRC1-DT, SRSF2, C12orf43, FTSJ3, MIR4522, PI4K2A, EIF3F, ENSG00000272980, TSC1, USP47, RBM48, RNU5D-1, ILF3-DT, GIHCG, OTUB1, PACS2, ATP13A1, LRSAM1,
DDB2, NAA60, EIF4G2, PEX1, VPS53, MRPS28, AC019131.1, AC087752.3, ZFAND4, UBN2, PUM1, ENSG00000224505, GNL3L, TAF6, EMG1-1, ARFGEF2, KMT2C, UBE2V2, STRN4, RNF220, C12orf56, RPL13A, AC079305.3, ZNF585A, NARS1,
FKRP, ESCO1, ATP5MF, FAM174B, XPO4, QRICH1, ZNF432, SLC7A7, AL109811.4, ZNF253, TTC17, AIDA, ZNF791, CHCHD5, SCYL3, ARL15, ZNF20, COPS6, PDXP-DT, GEMIN6, MDH1B, RNU7-1, TBC1D14, TIMM8B, RPA2,
RUFY1, VPS16, XPO6, DIAPH1, FAF2, EIF4E, CRK, OXA1L, TRMT1L, SREK1, RPAP1, FAM117A, ZNF143-AS1, RBM33, ENSG00000223797, RPS27, B4GALT3, TRIR, SWT1, PTEN, HLA-DRB5, FRG1HP, ZBED5, ENSG00000261459, ZNF268,
RBM12, AC002310.4, IFT46, PPRC1, ATXN10, MRPS24, GHITM, DDX39B, SPTLC1, GNAS, RTN4IP1, TCAM1P, ENSG00000272556, QTRT2, KATNB1, DCAF6, PSMA2, OLFML2A, MBD2, ATP6V0A1, ACADSB, ZNF614, Y_RNA, MTO1, PCED1A,
HAUS5, DRC9, SLC2A12, MAP1LC3B, AIM2, THAP2, BRD2, DHRS7B, LOC101929566, AIP, BLTP3B, CKAP2, ENSG00000229766, ATF4, PCF11, AKT1S1, CCT6B, ID2, FUZ, ARID1A, MRPL32, COX10, ELL, ENSG00000124224, CPEB4,
LOC100422399, FASTKD2, FBXO31, MYO1A, AKAP3, PTCD1, LOC105372705, SRRM2, NRF1, RSPH1-DT
